Organism: Homo sapiens
Source: miEAA, NPInter mature

microRNAs (67):
hsa-miR-103a-2-5p, hsa-miR-107, hsa-miR-1182, hsa-miR-1226-3p, hsa-miR-125b-2-3p, hsa-miR-1264, hsa-miR-138-2-3p, hsa-miR-145-3p, hsa-miR-16-2-3p, hsa-miR-182-3p, hsa-miR-186-3p, hsa-miR-18b-3p, hsa-miR-193a-3p, hsa-miR-195-3p, hsa-miR-19a-3p, hsa-miR-19b-1-5p, hsa-miR-203a-3p, hsa-miR-205-3p, hsa-miR-214-3p, hsa-miR-296-3p, hsa-miR-299-3p, hsa-miR-29b-2-5p, hsa-miR-3120-3p, hsa-miR-3126-3p, hsa-miR-3171,
hsa-miR-338-3p, hsa-miR-33a-3p, hsa-miR-34c-3p, hsa-miR-365a-3p, hsa-miR-369-3p, hsa-miR-4255, hsa-miR-4310, hsa-miR-448, hsa-miR-452-3p, hsa-miR-455-3p, hsa-miR-466, hsa-miR-491-3p, hsa-miR-493-3p, hsa-miR-495-3p, hsa-miR-496, hsa-miR-499a-3p, hsa-miR-501-3p, hsa-miR-513b-5p, hsa-miR-516a-3p, hsa-miR-516b-3p, hsa-miR-5195-3p, hsa-miR-548a-5p, hsa-miR-548d-3p, hsa-miR-548i, hsa-miR-548k,
hsa-miR-548l, hsa-miR-548n, hsa-miR-548x-3p, hsa-miR-559, hsa-miR-570-3p, hsa-miR-624-3p, hsa-miR-629-3p, hsa-miR-633, hsa-miR-648, hsa-miR-655-3p, hsa-miR-675-3p, hsa-miR-7-1-3p, hsa-miR-7-2-3p, hsa-miR-765, hsa-miR-802, hsa-miR-9-3p, hsa-miR-938

microRNA set: IVNS1ABP
